Set: tcap
Organism: Homo sapiens
Source: Harmonizome dataset GeneRIF Biological Term Annotations
Set type: biological term
Association: gene-biological term associations from literature-supported statements describing functions of genes
Measurement: association by literature curation
titin-cap. Sarcomere assembly is regulated by the muscle protein titin. Titin is a giant elastic protein with kinase activity that extends half the length of a sarcomere. It serves as a scaffold to which myofibrils and other muscle related proteins are attached. This gene encodes a protein found in striated and cardiac muscle that binds to the titin Z1-Z2 domains and is a substrate of titin kinase, interactions thought to be critical to sarcomere assembly. Mutations in this gene are associated with limb-girdle muscular dystrophy type 2G. [provided by RefSeq, Jul 2008] (NCBI Entrez Gene Database, 8557)

Genes (8):
- BAG3 (BAG cochaperone 3)
- BMP10 (bone morphogenetic protein 10)
- CAVIN1 (caveolae associated protein 1)
- KCNE1 (potassium voltage-gated channel subfamily E regulatory subunit 1)
- MATR3 (matrin 3)
- MIEN1 (migration and invasion enhancer 1)
- PGAP3 (post-GPI attachment to proteins phospholipase 3)
- TCAP (titin-cap)
